PMC3025384__F3
Homo sapiens, Harmonizome dataset PFOCR Pathway Figure Associations 2023

Wnt signaling plays central role in embryogenesis and human diseases including cancers (Pathway Figure Optical Character Recognition, )

Study: PMC3025384
Link: https://pfocr.wikipathways.org/figures/PMC3025384__F3.html
Set type: pathway

Genes (11):
ATF2, BAD, BAX, BCL2, EGFR, ELK1, JUN, TBP, TRADD, TRAF2, TRAF6
